Golgi cisterna membrane
Sus scrofa, Gene Ontology annotations

The lipid bilayer surrounding any of the thin, flattened compartments that form the central portion of the Golgi complex.

Identifier: GO:0032580
Synonyms: Golgi apparatus cisterna membrane; Golgi stack membrane
Parent terms: is a organelle membrane; part of Golgi cisterna
Child terms with annotated genes: Golgi cis cisterna membrane (1); Golgi medial cisterna membrane (1); Golgi trans cisterna membrane (2)
Aspect: cellular component
Evidence codes: IBA biological aspect of ancestor; IEA electronic annotation

Genes annotated directly (4):
- GOLGA2 (golgin A2): is active in, IBA
- GPHRA (golgi pH regulator A): is active in, IBA
- TMEM87B (transmembrane protein 87B): is active in, IBA
- TMEM115 (transmembrane protein 115): is active in, IBA | located in, IEA

Genes annotated directly: located in, IEA (52):
- ST3GAL4 (ST3 beta-galactoside alpha-2,3-sialyltransferase 4)
- B4GALT2 (beta-1,4-galactosyltransferase 2)
- B4GALT7 (beta-1,4-galactosyltransferase 7)
- FUT9 (fucosyltransferase 9)
- GOLPH3L (golgi phosphoprotein 3 like)
- B4GALNT3 (beta-1,4-N-acetyl-galactosaminyltransferase 3)
- FUT1 (fucosyltransferase 1 (H blood group))
- CSGALNACT2 (chondroitin sulfate N-acetylgalactosaminyltransferase 2)
- SORT1 (sortilin 1)
- FUT8 (fucosyltransferase 8)
- FUT2B (fucosyltransferase 2B)
- CHPF (chondroitin polymerizing factor)
- GAL3ST4 (galactose-3-O-sulfotransferase 4)
- B4GALT6 (beta-1,4-galactosyltransferase 6)
- INPP5E (inositol polyphosphate-5-phosphatase E)
- A0A287AN73
- LOC100513844 (3-galactosyl-N-acetylglucosaminide 4-alpha-L-fucosyltransferase FUT3)
- GALNT13 (polypeptide N-acetylgalactosaminyltransferase 13)
- LOC100525311 (Golgi phosphoprotein 3)
- SLC30A5 (solute carrier family 30 member 5)
- NSG1 (neuronal vesicle trafficking associated 1)
- GAL3ST3 (galactose-3-O-sulfotransferase 3)
- RAB21 (RAB21, member RAS oncogene family)
- B4GALT3 (beta-1,4-galactosyltransferase 3)
- ST6GAL2 (ST6 beta-galactoside alpha-2,6-sialyltransferase 2)
- CSGALNACT1 (chondroitin sulfate N-acetylgalactosaminyltransferase 1)
- PSENEN (presenilin enhancer, gamma-secretase subunit)
- GGTA1 (glycoprotein alpha-galactosyltransferase 1)
- B4GALT1 (beta-1,4-galactosyltransferase 1)
- GAL3ST2 (galactose-3-O-sulfotransferase 2)
- GALNT2 (polypeptide N-acetylgalactosaminyltransferase 2)
- FUT2 (fucosyltransferase 2)
- CHSY3 (chondroitin sulfate synthase 3)
- SAR1A (secretion associated Ras related GTPase 1A)
- B4GALNT4 (beta-1,4-N-acetyl-galactosaminyltransferase 4)
- FUT4 (fucosyltransferase 4)
- ST3GAL2 (ST3 beta-galactoside alpha-2,3-sialyltransferase 2)
- ST6GAL1 (ST6 beta-galactoside alpha-2,6-sialyltransferase 1)
- ST3GAL1 (ST3 beta-galactoside alpha-2,3-sialyltransferase 1)
- MOB4 (MOB family member 4, phocein)
- CHSY1 (chondroitin sulfate synthase 1)
- FUT7 (fucosyltransferase 7)
- LOC397380 (beta-1,4-galactosyltransferase 4)
- B4GALT5 (beta-1,4-galactosyltransferase 5)
- HACE1 (HECT domain and ankyrin repeat containing E3 ubiquitin protein ligase 1)
- ATP2C1 (ATPase secretory pathway Ca2+ transporting 1)
- SCFD1 (sec1 family domain containing 1)
- UXS1 (UDP-glucuronate decarboxylase 1)
- GALNT1 (polypeptide N-acetylgalactosaminyltransferase 1)
- SAR1B (secretion associated Ras related GTPase 1B)
- CHPF2 (chondroitin polymerizing factor 2)
- LOC100517735

Further genes annotated to more specific terms (1):
- SGMS1 (sphingomyelin synthase 1)
